Organism: Saccharomyces cerevisiae S288C
Source: Gene Ontology annotations
Aspect: biological process
Evidence codes: IEA electronic annotation; IGI genetic interaction; IMP mutant phenotype

Genes annotated directly (2):
- GRS1 (glycine--tRNA ligase): involved in, IMP PMID:10874035; IEA
- GRS2 (putative glycine--tRNA ligase): involved in, IGI with GRS1 PMID:22438917; IEA

GO term: glycyl-tRNA aminoacylation
The process of coupling glycine to glycyl-tRNA, catalyzed by glycyl-tRNA synthetase. The glycyll-tRNA synthetase is a class-II synthetase. The activated amino acid is transferred to the 3'-OH group of a glycine-accepting tRNA.
Identifier: GO:0006426
Parent terms: is a tRNA aminoacylation for protein translation
Child terms with annotated genes: mitochondrial glycyl-tRNA aminoacylation (2)
